Organism: Schizosaccharomyces pombe
Source: PomBase single-locus phenotype annotations

Genes whose perturbation gives this phenotype (2):
- bgs1 (primary septum and spore wall linear 1,3-beta-glucan synthase catalytic subunit Bgs1): cps1-N12 (unknown, Not assayed or wild type, microscopy) PMID:10503548
- pmr1 (P-type calcium transport ATPase Pmr1): cps5-138 (partial_amino_acid_deletion, Not assayed or wild type, microscopy) PMID:15470240

Phenotype: viable lemon-shaped cell
A cell morphology phenotype observed in the vegetative growth phase of the life cycle in which a single cell is viable, and grows in the form of a lemon. A lemon shape is defined mathematically as having a quadric surface in three dimensions obtained by rotating less than half of a circular arc about an axis passing through the endpoints of the arc.
Identifier: FYPO:0004256
Synonyms: viable lemon-shaped cell during vegetative growth; viable lemon-shaped vegetative cell
Parent terms: is a lemon-shaped cell; is a viable vegetative cell with abnormal cell shape
